malate dehydrogenase (decarboxylating) (NAD+) activity
Candida dubliniensis CD36, Gene Ontology annotations

Catalysis of the reaction: (S)-malate + NAD+ = pyruvate + CO2 + NADH.

Identifier: GO:0004471
Synonyms: malate dehydrogenase (oxaloacetate-decarboxylating) activity
Parent terms: is a malic enzyme activity; is a oxidoreductase activity, acting on the CH-OH group of donors, NAD or NADP as acceptor
Aspect: molecular function
Evidence codes: IEA electronic annotation

Genes annotated directly (1):
- MAE1 (malate dehydrogenase (oxaloacetate-decarboxylating)): enables, IEA
